LAMP1
Homo sapiens, Enrichr library BioPlex 2017

Set type: proteins that physically interact with the named protein or belong to its complex
Resource: http://bioplex.hms.harvard.edu/

Genes (17):
ANAPC7, C4A, CUX1, DNM3, ELP6, FAM3C, FZD2, FZD7, LEMD3, LGALS1, ORC4, PLAA, RAB4A, RARS1, SLC38A7, SLX9, STK17B
